congenital hepatic fibrosis
Homo sapiens, Harmonizome dataset HPO Gene-Disease Associations

The presence of fibrosis of that part of the liver with congenital onset. (Human Phenotype Ontology, HP_0002612)

Link: http://compbio.charite.de/hpoweb/showterm?id=HP:0002612
Set type: phenotype
Association: gene-phenotype associations by mapping disease genes to disease phenotypes
Measurement: association by data aggregation

Genes (38):
ARHGAP31 B9D1 B9D2 CC2D2A CEP164 CEP290 CYP7B1 DOCK6 DOLK DYNC2H1 DYNC2I1 DYNC2I2 EOGT HAMP HJV IFT80 INPP5E INVS IQCB1 LIPA MKS1 MPI NOTCH1 NPHP1 NPHP3
NPHP4 PKHD1 RBPJ RPGRIP1 RPGRIP1L SDCCAG8 SLC40A1 TCTN2 TMEM216 TMEM231 TMEM67 WDPCP WDR35
